Organism: Homo sapiens
Source: miEAA, KEGG mature

microRNAs (132):
- hsa-miR-346
- hsa-miR-4458
- hsa-miR-4666a-5p
- hsa-miR-6855-3p
- hsa-miR-6821-3p
- hsa-miR-140-3p
- hsa-miR-3133
- hsa-let-7f-5p
- hsa-miR-8485
- hsa-miR-764
- hsa-miR-4725-3p
- hsa-miR-26b-5p
- hsa-let-7b-5p
- hsa-let-7d-5p
- hsa-miR-3921
- hsa-miR-4760-3p
- hsa-miR-5008-5p
- hsa-miR-196b-5p
- hsa-miR-5589-5p
- hsa-miR-196a-5p
- hsa-miR-495-5p
- hsa-miR-6798-5p
- hsa-miR-6506-5p
- hsa-miR-570-5p
- hsa-miR-6790-3p
- hsa-miR-548ba
- hsa-miR-98-5p
- hsa-miR-4650-5p
- hsa-miR-511-3p
- hsa-miR-4763-3p
- hsa-miR-7157-5p
- hsa-miR-3934-5p
- hsa-miR-512-3p
- hsa-miR-128-3p
- hsa-miR-5001-3p
- hsa-miR-32-3p
- hsa-miR-320a-3p
- hsa-miR-605-5p
- hsa-miR-335-5p
- hsa-miR-331-3p
- hsa-miR-4500
- hsa-let-7a-5p
- hsa-let-7e-5p
- hsa-miR-4513
- hsa-miR-4439
- hsa-miR-492
- hsa-miR-1287-3p
- hsa-miR-6511a-3p
- hsa-miR-6778-3p
- hsa-miR-4731-5p
- hsa-miR-8055
- hsa-miR-6829-3p
- hsa-miR-1207-5p
- hsa-let-7c-5p
- hsa-miR-6511b-3p
- hsa-miR-5089-5p
- hsa-miR-552-3p
- hsa-miR-378a-5p
- hsa-miR-4763-5p
- hsa-miR-6722-3p
- hsa-miR-501-5p
- hsa-miR-8087
- hsa-miR-4310
- hsa-miR-6089
- hsa-miR-4311
- hsa-miR-5007-3p
- hsa-miR-6504-3p
- hsa-miR-3140-3p
- hsa-let-7i-5p
- hsa-miR-4320
- hsa-miR-6791-3p
- hsa-miR-1279
- hsa-miR-197-3p
- hsa-miR-6780b-5p
- hsa-miR-122-5p
- hsa-miR-499a-5p
- hsa-miR-6073
- hsa-let-7g-5p
- hsa-miR-6077
- hsa-miR-548ai
- hsa-miR-301a-5p
- hsa-miR-4779
- hsa-miR-5590-3p
- hsa-miR-4716-3p
- hsa-miR-6794-5p
- hsa-miR-4695-5p
- hsa-miR-1909-3p
- hsa-miR-30d-5p
- hsa-miR-124-3p
- hsa-miR-34a-5p
- hsa-miR-125a-3p
- hsa-miR-3118
- hsa-miR-619-5p
- hsa-miR-30b-5p
- hsa-miR-30a-5p
- hsa-miR-205-3p
- hsa-miR-3614-3p
- hsa-miR-7151-3p
- hsa-miR-101-3p
- hsa-miR-7702
- hsa-miR-7162-3p
- hsa-miR-99a-5p
- hsa-miR-382-5p
- hsa-miR-301b-5p
- hsa-miR-340-5p
- hsa-miR-624-3p
- hsa-miR-29c-3p
- hsa-miR-4789-3p
- hsa-miR-496
- hsa-miR-134-5p
- hsa-miR-651-5p
- hsa-miR-142-5p
- hsa-miR-4271
- hsa-miR-6721-5p
- hsa-miR-625-5p
- hsa-miR-3145-3p
- hsa-miR-548ag
- hsa-miR-186-5p
- hsa-miR-4649-3p
- hsa-miR-4653-5p
- hsa-miR-3136-5p
- hsa-miR-6857-3p
- hsa-miR-888-3p
- hsa-miR-6894-3p
- hsa-miR-30c-5p
- hsa-miR-146a-3p
- hsa-miR-500a-5p
- hsa-miR-30e-5p
- hsa-miR-7-5p
- hsa-miR-6747-3p
- hsa-miR-4432
- hsa-miR-4266

microRNA set: Taurine and hypotaurine metabolism
